microRNA set: GO0043353 enucleate erythrocyte differentiation
Species: Mus musculus
Database: miEAA, miRWalk GO mature

microRNAs (12):
- mmu-miR-19b-3p
- mmu-miR-301b-3p
- mmu-miR-340-5p
- mmu-miR-181a-5p
- mmu-miR-93-5p
- mmu-miR-206-3p
- mmu-miR-17-5p
- mmu-miR-335-5p
- mmu-miR-362-5p
- mmu-miR-140-5p
- mmu-miR-24-3p
- mmu-miR-34a-5p
